# alcohol dehydrogenase [NAD(P)+] activity

Organism: Escherichia coli K-12
Source: Gene Ontology annotations
Aspect: molecular function
Evidence codes: IDA direct assay

Catalysis of the reaction: an alcohol + NAD(P)+ = an aldehyde or ketone + NAD(P)H + H+.

Genes annotated directly (1):
- yqhD (NADPH-dependent aldehyde reductase YqhD): enables, IDA PMID:15327949

Further genes annotated to more specific terms (19):
- pdxI (pyridoxal reductase)
- yahK (aldehyde reductase, NADPH-dependent)
- fucO (L-1,2-propanediol oxidoreductase)
- yghA (NADP(+)-dependent aldehyde reductase)
- ybbO (NADP(+)-dependent aldehyde reductase YbbO)
- yiaY (L-threonine dehydrogenase)
- ydjG (NADH-dependent methylglyoxal reductase)
- eutG (putative alcohol dehydrogenase EutG)
- adhP (ethanol dehydrogenase/alcohol dehydrogenase)
- ahr (NADPH-dependent aldehyde reductase Ahr)
- gpr (L-glyceraldehyde 3-phosphate reductase)
- tas (putative NADP(H)-dependent aldo-keto reductase Tas)
- dkgA (methylglyoxal reductase DkgA)
- frmA (S-(hydroxymethyl)glutathione dehydrogenase)
- yeaE (methylglyoxal reductase YeaE)
- metL (fused aspartate kinase/homoserine dehydrogenase 2)
- dkgB (methylglyoxal reductase DkgB)
- thrA (fused aspartate kinase/homoserine dehydrogenase 1)
- adhE (fused acetaldehyde-CoA dehydrogenase and Fe-dependent alcohol dehydrogenasealdehyde/alcohol dehydrogenase AdhE)

Identifier: GO:0018455
Parent terms: is a oxidoreductase activity, acting on the CH-OH group of donors, NAD or NADP as acceptor
Child terms with annotated genes: alcohol dehydrogenase (NAD+) activity (10); alcohol dehydrogenase (NADP+) activity (11)
